ZNF644 (zinc finger protein 644)
Homo sapiens, ChEA3 tissue library, ovary

Content: genes co-expressed with the factor in samples of this tissue

Co-expressed genes (300):
ZZZ3, OXR1, ZNF148, SP3, ZBTB33, PKN2, ZNF292, ZNF107, DDX6, PHIP, PIK3CA, ZMYM2, ZBTB41, RICTOR, ZMYM4, SF3B1, DPY19L4, ZNF322, GTF2I, RLF, RIF1, MOB1A, RBM27, PPP4R2, FOXN2,
ZNF680, PHF20L1, FBXL3, NPAT, ARL5A, NRIP1, ZNF800, ARHGAP5, CREB1, GPBP1L1, VCPIP1, ZNF770, GABPA, SKIL, PAPOLG, AFTPH, FNBP1L, CTDSPL2, MORC3, PIK3R4, OSBPL8, EDEM3, HEATR1, ITCH, MFN1,
BIRC6, STAG2, ZC3H11A, KRIT1, DCUN1D1, OMA1, ZNF518A, SLC25A24, RBM12B, SNX13, ZMYM1, SETX, ZBTB44, SMARCAD1, TMEM260, ZNF451, ALG10B, STXBP3, JMJD1C, SPAST, TIA1, CUL5, SUCO, LIN7C, PLLP,
WAPL, EIF3E, PDS5A, EPC2, SACK1A, ATM, TRIP12, PLCG2, XPO1, FHIP2A, MIER1, MAN1A2, SERP1, SIX4, PPP2R3A, TBL1XR1, DSG2, RAB3GAP2, QSER1, RLIM, KANSL1L, EXOC1, ZNF33A, U2SURP, ZFP62,
SIKE1, CCNT2, ARFGEF1, PIK3C2A, AQR, SCYL2, MBNL1, DNAJC13, THADA, ICE1, ZDHHC20, MIS18BP1, LRBA, LMBRD2, PATJ, KLHL24, PRKCI, ATF7IP, TOMM70, WDFY1, TRAPPC8, MSH3, CFAP97, ERBIN, SLC30A6,
RMP64, STAG1, PCMTD1, ELF2, AKAP9, SPRED1, G2E3, SLMAP, ZNF138, CEP295, CGGBP1, CEP97, ATL2, NRSN1, CAPN7, PBRM1, NUP155, ALG10, PPEF2, EPC1, YTHDF3, COP1, UBE3A, COPB2, ZNF146,
RAB22A, LIMS1, SLC71A1, CTNNB1, RNF138, ACAP2, MSH2, APPL1, REST, TMEM106B, FRS2, NCKAP1, CEP192, USP1, XIAP, PUM2, PREPL, HBP1, INTS8, PRKAA1, PRKDC, LTN1, CRNKL1, ZNF639, RBBP4,
ZNF354B, SMC5, GTF2IP4, TOP2B, SCAMP1, CEP70, HLTF, NUP153, UHMK1, FNIP1, ROCK2, MAP4K3, PDCD6IP, TNKS2, AZIN1, ZFR, PCNP, FBXO34, EFCAB14, LRPPRC, ZBTB1, SLC35A5, LCA5, SH3GLB1, FCHO2,
RYK, PARP8, PURB, LARS1, FBXL4, VPS13C, MARCHF7, GOLGB1, DENND1B, TASOR2, SLC25A36, PPIP5K2, TENT2, EEA1, FPGT, EIF2AK2, SCAF8, SLC25A40, BTBD8, HIPK3, SNRK, BMPR1A, SKIC3, AVL9, PTEN,
ENPP4, WDR48, POLR2M, ACADM, LIN9, COPB1, ATF6, PHF6, ZBTB11, NDUFS1, SUB1, SLC30A7, MYNN, PPM1A, MED23, CANX, SASS6, UFL1, BNIP2, AHR, CD46, MTDH, ZBTB6, SRFBP1, CAND1,
TMEM67, ZNF254, UBR5, ITSN2, NUP205, RALGAPB, MRPS30, CEBPZ, SINHCAF, MSL2, ZRANB2, MANEA, NBN, IRF2BP2, ASNSD1, NDC1, FASTKD2, ZNF572, ZBTB10, PTK2, MTND2P2, CD2AP, NUP133, RPS27, EXOC4,
WASHC5, UBR2, ADD3, ZNF92, DENND11, RBPJ, ZNF623, MED13, PMS1, FBXO28, C5orf24, B3GNT2, YES1, PCMTD2, MTPN, WASL, HNRNPLL, OPA1, ANKIB1, ELMOD2, LYSMD3, TMED7, CNST, GTF3C3, SLC35A3
